microRNA set: MED1
Species: Homo sapiens
Database: miEAA, miRTarBase mature

microRNAs (6):
hsa-miR-10a-5p, hsa-miR-125b-5p, hsa-miR-137-3p, hsa-miR-205-5p, hsa-miR-30c-5p, hsa-miR-96-5p
